Disease: autosomal recessive osteopetrosis 8
Species: Mus musculus
Database: Rat Genome Database disease ontology annotations
Description: An osteopetrosis characterized by autosomal recessive inheritance that has material basis in homozygous mutation in the SNX10 gene on chromosome 7p15.
Identifier: DOID:0110940
Synonyms: OPTB8; SNX10-RELATED CONDITION
Parent terms: is a autosomal recessive disease; is a osteopetrosis
Evidence codes: IAGP association of genotype and phenotype; ISO sequence orthology

Genes annotated directly (1):
- Snx10 (sorting nexin 10): IAGP from MouseDO; ISO from OMIM; ISO from ClinVar PMID:22499339
